Relations of Homo sapiens CIDEB in curated interaction databases, through Pathway Commons

CIDEB interacts with AANAT (BioGRID) [PMID 33961781]; ABHD16A (IntAct/BioGRID) [PMID 32296183]; AFG1L (IntAct/BioGRID) [PMID 32296183]; APOC1 (IntAct/BioGRID) [PMID 32296183]; ARL8B (IntAct/BioGRID) [PMID 32296183]; ATP5ME (IntAct/BioGRID) [PMID 32296183]; ATP5MJ (IntAct/BioGRID) [PMID 32296183]; BCL2L2 (IntAct/BioGRID) [PMID 32296183]; BCL2L2-PABPN1 (IntAct/BioGRID) [PMID 32296183]; CAND2 (IntAct/BioGRID) [PMID 32296183]; CIDEA (BioGRID/HPRD) [PMID 10837461]; CLCN1 (IntAct/BioGRID) [PMID 32296183]; CMPK1 (IntAct/BioGRID) [PMID 32296183]; COL10A1 (IntAct/BioGRID) [PMID 32296183]; COL8A1 (IntAct/BioGRID) [PMID 32296183]; COX7C (IntAct/BioGRID) [PMID 32296183]; DFFA (BioGRID/HPRD) [PMID 10619428]; DFFB (BioGRID/HPRD) [PMID 10619428]; DHRSX (IntAct/BioGRID) [PMID 32296183]; DNAJA3 (IntAct/BioGRID) [PMID 32296183]; FAM218A (IntAct/BioGRID) [PMID 32296183]; FAM47E (BioGRID) [PMID 32296183]; FKBP8 (IntAct/BioGRID) [PMID 32296183]; FOXD4L3 (IntAct/BioGRID) [PMID 32296183]; FUNDC2 (IntAct/BioGRID) [PMID 32296183].
CIDEB interacts with GCSH (IntAct/BioGRID) [PMID 32296183]; GNB3 (IntAct/BioGRID) [PMID 32296183]; GPAM (IntAct/BioGRID) [PMID 32296183]; H4C7 (IntAct/BioGRID) [PMID 32296183]; HAPLN2 (IntAct/BioGRID) [PMID 32296183]; HCCS (IntAct/BioGRID) [PMID 32296183]; HIGD1C (IntAct/BioGRID) [PMID 32296183]; HNRNPH1 (BioGRID) [PMID 26760575]; HTT (IntAct) [PMID 32814053]; IRX2-DT (IntAct/BioGRID) [PMID 32296183]; LAMP2 (IntAct) [PMID 32814053]; MEST (IntAct/BioGRID) [PMID 32296183]; MICOS10 (IntAct/BioGRID) [PMID 32296183]; MPC2 (IntAct/BioGRID) [PMID 32296183]; MRPL36 (IntAct/BioGRID) [PMID 32296183]; MRPL57 (IntAct/BioGRID) [PMID 32296183]; MTERF4 (IntAct/BioGRID) [PMID 32296183]; MVB12A (IntAct/BioGRID) [PMID 26186194, 28514442, 33961781]; NAALAD2 (IntAct/BioGRID) [PMID 32296183]; NDRG4 (IntAct/BioGRID) [PMID 32296183]; NFU1 (IntAct/BioGRID) [PMID 32296183]; NME4 (IntAct/BioGRID) [PMID 32296183]; OMP (BioGRID) [PMID 33961781]; PBX3 (IntAct/BioGRID) [PMID 32296183]; PDHX (IntAct/BioGRID) [PMID 32296183].
CIDEB interacts with PGLYRP3 (IntAct/BioGRID) [PMID 32296183]; PISD (IntAct/BioGRID) [PMID 32296183]; PPIF (IntAct/BioGRID) [PMID 32296183]; RAMP2 (IntAct/BioGRID) [PMID 32296183]; RHBDD2 (IntAct/BioGRID) [PMID 32296183]; RIGI (BioGRID) [PMID 32513696]; ROMO1 (IntAct/BioGRID) [PMID 32296183]; RTP5 (IntAct/BioGRID) [PMID 32296183]; SAA2 (IntAct/BioGRID) [PMID 32296183]; SAA4 (IntAct/BioGRID) [PMID 32296183]; SAR1B (IntAct/BioGRID) [PMID 32296183]; SCO1 (IntAct/BioGRID) [PMID 32296183]; SCO2 (IntAct/BioGRID) [PMID 32296183]; SDHAF1 (IntAct/BioGRID) [PMID 32296183]; SFXN1 (IntAct/BioGRID) [PMID 32296183]; SH3GLB1 (IntAct) [PMID 32814053]; SMARCC1 (IntAct/BioGRID) [PMID 32296183]; SNCG (BioGRID) [PMID 33961781]; SPG21 (IntAct/BioGRID) [PMID 32296183]; TAOK2 (IntAct/BioGRID) [PMID 32296183]; TBX2 (IntAct/BioGRID) [PMID 32296183]; TEX44 (IntAct/BioGRID) [PMID 32296183]; THBD (IntAct/BioGRID) [PMID 32296183]; TIMM17B (IntAct/BioGRID) [PMID 32296183]; TMEM14B (IntAct/BioGRID) [PMID 32296183].
CIDEB interacts with TPRG1 (IntAct/BioGRID) [PMID 32296183]; TRIM25 (BioGRID) [PMID 29117863]; TSR1 (IntAct/BioGRID) [PMID 32296183]; UFSP1 (IntAct/BioGRID) [PMID 32296183]; VPS37C (BioGRID) [PMID 33961781].